Gene set: PMC7447191-res-127-727-s008.xlsx-KRAS Down MEKi Up Genes-User ID
Species: Homo sapiens
Database: Enrichr library Rummagene signatures
Study: PMC7447191
Set type: gene sets mined from supplementary tables of open-access papers
Resource: https://rummagene.com/

Labelled up (51):
CACNG6, LRRC36, LRRC37A, ACBD4, SLC16A14, EFEMP2, LRRC37B, SPAG9, APOBEC3B, DNASE2, SPINT2, LRRC37A2, TM7SF2, APOBEC3H, ARL4D, SORBS2, MDK, APOBEC3G, PABIR3, SLC40A1, APOBEC3D, APOBEC3F, HDAC5, PATL2, MYOZ3,
TLR3, CTSD, PLLP, RENBP, COQ8B, ZFP90, GAREM1, NUAK1, MYCBPAP, SSH1, RAB30, ARHGEF37, POPDC1, GMPR, GABRE, LRRC37A3, NGFR, FUCA1, LDLRAD4, IRF6, CDKN1C, ADSS1, CTSS, PIK3IP1, CFB,
HYKK
